Organism: Mus musculus
Source: Gene Ontology annotations
Aspect: biological process
Evidence codes: IMP mutant phenotype

Genes annotated directly (1):
- Nr4a3 (nuclear receptor subfamily 4, group A, member 3): acts upstream of or within, IMP (positively regulates leukocyte apoptotic process) PMID:19164597

Further genes annotated to more specific terms (32):
Adam8 Anxa1 Bax Bbc3 Ccl5 Cd24a Cd274 Cd44 Cd47 Cdkn2a Fnip1 Hcar2 Ido1 Il10 Jak3 Lyn Mef2c Myc Nfkbid P2rx7 Pdcd7 Perp Pik3cb Pik3cd Prelid1
Rapgef2 Siglec1 Sirt1 Tgfb2 Trp53 Wnt5a Zc3h8

GO term: positive regulation of leukocyte apoptotic process
Any process that activates or increases the frequency, rate or extent of leukocyte apoptotic process.
Identifier: GO:2000108
Parent terms: is a positive regulation of apoptotic process; is a regulation of leukocyte apoptotic process
Regulates: positively regulates leukocyte apoptotic process
Child terms with annotated genes: positive regulation of neutrophil apoptotic process (5); positive regulation of lymphocyte apoptotic process (21); positive regulation of macrophage apoptotic process (3); positive regulation of dendritic cell apoptotic process (3)
